Transcription factor: ZNF619 (zinc finger protein 619)
Species: Homo sapiens
Database: ChEA3 tissue library, cervix
Content: genes co-expressed with the factor in samples of this tissue

Co-expressed genes (300):
ZNF557, MAPKAPK5, TSPAN31, FANCD2, SLC16A4, MMS22L, AGO3, THADA, TTF2, KIR3DX1, ARSG, ZNF445, SLC25A16, RP11-10O17.1, CYB5R5, RUFY2, ZNF780A, SECISBP2, PPP1R9A, ERVFRD-1, ARID2, COG8, CLN5, SPRYD4, MTO1,
CASP8, NFX1, MDM4, RANBP17, MED17, ZNF7, VMP1, VPS53, GATAD1, ZNF791, CLASP2, LTO1, TIGD1, PSMD10P1, GGNBP2, NRDE2, RP11-75A9.3, SMAD2, ZNF562, GABPB1, AVL9, CYP3A5, ZNF814, INTU, RP11-307A17.2,
RDH16, RBM28, SLC35E3, CCT6A3P, UNC80, SRSF6, TRIML2, ERVW-1, TRA2B, HSPA8P19, CFAP69, ICE2, PDE10A, EYS, YAF2, SHC4, GDAP2, VSIG10, ANGPT2, EIF3FP1, ZNF200, AACS, ALMS1, ZBTB8A, FZD5,
ZNF714, AKR1B15, ZBED6, UBE2V2P4, EXOSC6, TMEM41A, ZNF507, ARHGAP11B, MEIOC, SPG11, INO80C, TMEM182, ACVR2B, ZNF587B, RP11-578F21.1, APOL4, RAD51D, MASP2, HIF1AN, MTND1P6, RBM39, CHD7, CCDC144CP, SANBR, SRSF10,
DDX18P1, LINC02898, INTS6, ZBTB25, CEP295, POLR2J3, RPAP2, RPAIN, TRIM45, TRAPPC3L, PSMG4, WEE1, SCAI, FNTA, TVP23C, RABL2A, PCSK7, DNAJB7, PRDM5, RP11-632K20.7, SCAF11, B4GALNT2, ZNF37BP, SRGAP1, MED9,
GSTZ1, ZNF496, GADL1, RP11-674I16.1, C12orf76, CCDC169, ZNF431, EIF5P2, CEP126, MCM8, RBM15, TAS2R18P, RP11-556O9.4, ATXN3, TOGARAM2, TRNT1, RP11-278C7.2, NAA25, KSR1, SCART1, FAM149B1, PIAS2, EFHC1, ORC4, AQR,
HLCS, TAS2R31, SLC22A5, TRMT10B, NOPCHAP1, PCDHA4, ZNF621, SFXN2, NXNL2, SLC60A2, AC017081.1, AC017081.3, RP11-111M22.2, MLH3, MGA, CEP152, CDC20B, WASH5P, NHLRC2, RP11-288K12.1, RPS26P52, VWA5B1, TUBB4BP2, TRMT44, FAM228B,
FGF13, HSPA8P3, ABI2, NABP1, OPHN1, TEX9, RPS6KA5, CEP43, CEP95, KNTC1, SARM1, CCDC14, ENOSF1, RREB1, SCO1, KICS2, NHS, MEGF11, RP11-2H8.4, POLR2J2, ZNF26, MORN1, TUBG1P, TAS2R19, PPIP5K2,
RP11-203I2.2, SLC6A20, CLIP1, TMEM192, C1GALT1P1, NDUFAF6, MDN1, RRP8, BBIP1, RP11-646I6.3, PCBD2, TTC28, TANC2, RP11-343C2.10, MYO19, CCDC66, SFSWAP, ZNF426, POM121L14P, MCF2L2, POLQ, S100PBP, PDK1, ZNF891, OR13K1P,
PIGB, RALGAPA1, RIF1, HMGB3P21, ABCD4, ATP6V0A2, CDC42P1, ATM, FAM86C2P, STMND1, TMEM212, TOP3A, CPLANE1, ATR, ZNF471, INPP5B, POC1B, ZDBF2, PUS7L, TAF1D, MTRFR, RP5-1041C10.3, TRIM41, VN2R10P, RP1-315G1.1,
CHP2, NUDT13, SMG1P3, KIAA0825, RP11-445J14.1, ESYT3, NUDT6, RGPD8, TIMM23B, CHDH, GON4L, ZNF655, FAN1, SPIN3, FRK, EPS15P1, ALDH1L2, BMPR1A, ZSCAN25, CFLAR, VTI1A, SLC25A45, ZBTB37, TLCD2, NCBP3,
SUZ12P1, AC002543.2, TAS2R30, IRGQ, NOL9, MCOLN3, RP11-77H9.1, FIRRM, MOGAT3, DDX19A, NSD1, RP11-337A23.5, PMS1, ZNF224, CCDC122, SLFNL1, RBM22P4, HYKK, RABL2B, DDHD1, FAM241A, ZNF451, DNASE1, MCM9, RP11-345I18.4
